Organism: Mus musculus
Source: MSigDB 2026.2.Mm, Mammalian Phenotype Ontology

Members (8):
- Adamts1 (ADAM metallopeptidase with thrombospondin type 1 motif 1)
- Dym (dymeclin)
- Mocos (molybdenum cofactor sulfurase)
- Pdgfra (platelet derived growth factor receptor, alpha polypeptide)
- Ret (ret proto-oncogene)
- Rps9 (ribosomal protein S9)
- Slc3a1 (solute carrier family 3, member 1)
- Upk2 (uroplakin 2)

Gene set: MP_URETER_OBSTRUCTION
a partial or total blockage in any part of the ureter causing obstruction of urine flow from the kidney to the urinary bladder; may be congenital, acquired, unilateral, bilateral, acute or chronic
Exact source: MP:0003587
